Gene signatures from one study
Organism: Homo sapiens
Source: MSigDB 2026.2.Hs, chemical and genetic perturbations

15 genes: BNIP3, CCND2, COXFA4L2, ESRP1, FGF19, HK2, MAFF, MT1F, PDK1, PFKFB3, PFKP, STC2, TFRC, TM2D2, VEGFA
These are: Genes up-regulated in 9.5 days post coitus (dpc) embryos with COMMD1 knockout compared to normal 8.5 dpc and 9.5 dpc embryos. Source: Table 1S: Comparison=9.5 dpc KO versus 8.5 dpc and 9.5 dpc WT. Study organism: Mus musculus.
Set name: VANDESLUIS_COMMD1_TARGETS_GROUP_2_UP

38 genes: CLEC1B, CP, CRABP1, CRABP2, DLL3, DMRT2, EN2, FEZ1, HDDC3, HOXD12, IGDCC3, MEOX2, MFAP2, MFAP4, MSLN, NNAT, NR2F1, NRARP, NREP, OLIG3, PCP4, RGS2, SCG3, SERF1A, SMIM48, SPSB4, TCF15, TGFBI, TMSB4X, TRAM1L1, TRIM9, TUBB2A, TUBB3, UCHL1, VCAM1, VTN, WFDC1, YJU2
These are: Genes down-regulated in 9.5 days post coitus (dpc) embryos with COMMD1 knockout compared to normal 9.5 dpc embryos. Source: Table 5S: Comparison=9.5 dpc KO versus 9.5 dpc WT. Study organism: Mus musculus.
Set name: VANDESLUIS_COMMD1_TARGETS_GROUP_3_DN

82 genes: AASS, ADM, AFP, ALDOA, ALDOB, ALPK3, AMN, AP1M2, APOA2, APOA4, APOC1, APRT, ARID3B, BEX1, BEX4, BNIP3L, CA7, CAMSAP3, CBX7, CCDC198, CCNG1, CDH1, CGNL1, CLDN2, CLDN6, CTSV, CTSZ, CYBA, DSG2, EGLN3, ERO1A, ETV5, EZR, FAM162A, FKBP11, FOLR1, GALK1, GRHPR, HAS2, HKDC1, IER3, ITGA3, KCNE3, KRT19, KRT84, LDHA, LGALS2, LIN28A, LSR, LY75, MATN4, MYH7, MYO7A, NHERF1, PDZK1, PFKL, PHLDA2, PKP2, PLCXD1, PLEKHA2, PODXL, PRSS8, REEP6, RENBP, RNASE4, SCARB1, SHMT2, SLC13A4, SLC16A3, SLC39A5, SNCA, SPINT1, SPP2, STARD10, TAGLN2, TF, TM4SF5, TNNT2, TPI1, TRIM25, TSPAN8, UPP1
These are: Genes up-regulated in 9.5 days post coitus (dpc) embryos with COMMD1 knockout compared to normal 9.5 dpc embryos. Source: Table 1S: Comparison=9.5 dpc KO versus 9.5 dpc WT. Study organism: Mus musculus.
Set name: VANDESLUIS_COMMD1_TARGETS_GROUP_3_UP

17 genes: NEUROD1, OXCT1, UNC5A, TMEM98, HOXD11, CKB, C1QTNF3, SERPINF1, FABP7, COL26A1, PAX1, COL3A1, TTPA, LHX9, RSPO1, TPPP3, METRN
These are: Genes down-regulated in 9.5 days post coitus (dpc) embryos with COMMD1 knockout and in normal 8.5 dpc embryos compared to normal 9.5 dpc embryos. Source: Table 6S-7S: Comparison=9.5 dpc KO and 8.5 dpc WT versus 9.5 dpc WT. Study organism: Mus musculus.
Set name: VANDESLUIS_COMMD1_TARGETS_GROUP_4_DN

17 genes: SLC2A3, AFP, CA4, CLIC6, APOE, EMB, LGMN, TTR, TCFL5, SLC2A1, APOM, APOA1, SPINK1, S100G, NR6A1, KRT18, APOOL
These are: Genes up-regulated in 9.5 days post coitus (dpc) embryos with COMMD1 knockout and in normal 8.5 dpc embryos compared to normal 9.5 dpc embryos. Source: Table 4S-5S: Comparison=9.5 dpc KO and 8.5 dpc WT versus 9.5 dpc WT. Study organism: Mus musculus.
Set name: VANDESLUIS_COMMD1_TARGETS_GROUP_4_UP

21 genes: CABP1, KCNH2, PCOLCE, HS3ST1, ALAS2, OR1E2, VIM, HBE1, IAPP, BASP1, SLC39A6, POP4, HBA2, HBZ, NUDT4, TESK1, HP1BP3, HBG1, PF4, HOXC10, CRTC1
These are: Genes down-regulated in normal 9.5 days post coitus (dpc) embryos compared to normal 8.5 dpc and 9.5 dpc embryos. Source: Table 7S: Comparison=8.5 dpc WT versus 9.5 dpc WT. Study organism: Mus musculus.
Set name: VANDESLUIS_NORMAL_EMBRYOS_DN

5 genes: ETV2, PPFIA2, CREB3L3, HESX1, ACTBL2
These are: Genes up-regulated in normal 9.5 days post coitus (dpc) embryos compared to normal 8.5 dpc and 9.5 dpc embryos. Source: Table 5S: Comparison=8.5 dpc WT versus 9.5 dpc WT. Study organism: Mus musculus.
Set name: VANDESLUIS_NORMAL_EMBRYOS_UP

Publication: van de Sluis B et al., PMID 17371845
Datasets: E-MEXP-832
Abstract: COMMD1 (previously known as MURR1) belongs to a novel family of proteins termed the copper metabolism gene MURR1 domain (COMMD) family. The 10 COMMD family members are well conserved between vertebrates, but the functions of most of the COMMD proteins are unknown. We recently established that COMMD1 is associated with the hepatic copper overload disorder copper toxicosis in Bedlington terriers. Recent in vitro studies indicate that COMMD1 has multiple functions, including sodium transport and NF-kappaB signaling. To elucidate the function of Commd1 in vivo, we generated homozygous Commd1 null (Commd1(-/-)) mice. Commd1(-/-) embryos died in utero between 9.5 and 10.5 days postcoitum (dpc), their development was generally retarded, and placenta vascularization was absent. Microarray analysis identified transcriptional upregulation of hypoxia-inducible factor 1 (HIF-1) target genes in 9.5-dpc Commd1(-/-) embryos compared to normal embryos, a feature that was associated with increased Hif-1alpha stability. Consistent with these observations, COMMD1 physically associates with HIF-1alpha and inhibits HIF-1alpha stability and HIF-1 transactivation in vitro. Thus, this study identifies COMMD1 as a novel regulator of HIF-1 activity and shows that Commd1 deficiency in mice leads to embryonic lethality associated with dysregulated placenta vascularization.
